SRGAP2
Homo sapiens, miEAA, NPInter mature

microRNAs (20):
hsa-miR-21-3p, hsa-miR-125b-2-3p, hsa-miR-125a-3p, hsa-miR-3133, hsa-miR-155-3p, hsa-miR-765, hsa-miR-224-5p, hsa-miR-30c-1-3p, hsa-miR-483-3p, hsa-miR-377-3p, hsa-miR-30e-3p, hsa-miR-30a-3p, hsa-miR-335-3p, hsa-miR-3164, hsa-miR-208b-3p, hsa-miR-208a-3p, hsa-miR-363-3p, hsa-miR-1255a, hsa-miR-186-3p, hsa-miR-30b-3p
